Organism: Homo sapiens
Source: Enrichr library Orphanet Augmented 2021
Set type: genes associated with a disease
Resource: http://www.orphadata.org/

Genes (101):
- MED27 (mediator complex subunit 27)
- CUTA (cutA divalent cation tolerance homolog)
- CCDC167 (coiled-coil domain containing 167)
- LSM10 (LSM10, U7 small nuclear RNA associated)
- LAMTOR5 (late endosomal/lysosomal adaptor, MAPK and MTOR activator 5)
- SNRPD2 (small nuclear ribonucleoprotein D2 polypeptide)
- TIMM10 (translocase of inner mitochondrial membrane 10)
- COPZ1 (coat protein complex I subunit zeta 1)
- TMEM60 (transmembrane protein 60)
- PSMA1 (proteasome 20S subunit alpha 1)
- OST4 (oligosaccharyltransferase complex subunit 4, non-catalytic)
- SNRPB2 (small nuclear ribonucleoprotein polypeptide B2)
- USP39 (ubiquitin specific peptidase 39)
- TRAPPC1 (trafficking protein particle complex subunit 1)
- ATP6V1F (ATPase H+ transporting V1 subunit F)
- PSMB1 (proteasome 20S subunit beta 1)
- SNRPC (small nuclear ribonucleoprotein polypeptide C)
- RNF181 (ring finger protein 181)
- UBL5 (ubiquitin like 5)
- BANF1 (barrier to autointegration nuclear assembly factor 1)
- MEA1 (male-enhanced antigen 1)
- RNF5 (ring finger protein 5)
- PPIH (peptidylprolyl isomerase H)
- NHP2 (NHP2 ribonucleoprotein)
- PSMA7 (proteasome 20S subunit alpha 7)
- DAD1 (defender against cell death 1)
- POLR2G (RNA polymerase II subunit G)
- MRPL18 (mitochondrial ribosomal protein L18)
- PSMD13 (proteasome 26S subunit, non-ATPase 13)
- POLR1H (RNA polymerase I subunit H)
- ERH (ERH mRNA splicing and mitosis factor)
- UQCC4 (ubiquinol-cytochrome c reductase complex assembly factor 4)
- TOMM6 (translocase of outer mitochondrial membrane 6)
- LAMTOR2 (late endosomal/lysosomal adaptor, MAPK and MTOR activator 2)
- SEC61B (SEC61 translocon subunit beta)
- DCTPP1 (dCTP pyrophosphatase 1)
- TMEM258 (transmembrane protein 258)
- SNRPG (small nuclear ribonucleoprotein polypeptide G)
- DPY30 (dpy-30 histone methyltransferase complex regulatory subunit)
- NDUFA12 (NADH:ubiquinone oxidoreductase subunit A12)
- C19orf53 (chromosome 19 open reading frame 53)
- COX6B1 (cytochrome c oxidase subunit 6B1)
- EIF3I (eukaryotic translation initiation factor 3 subunit I)
- SS18L2 (SS18 like 2)
- BUD31 (BUD31 spliceosome associated protein)
- RPP21 (ribonuclease P subunit p21)
- DGUOK (deoxyguanosine kinase)
- CIAO2B (cytosolic iron-sulfur assembly component 2B)
- MDP1 (magnesium dependent phosphatase 1)
- PSMA5 (proteasome 20S subunit alpha 5)
- PPP1CA (protein phosphatase 1 catalytic subunit alpha)
- JAGN1 (jagunal vesicle mediated transporter 1)
- MRPL51 (mitochondrial ribosomal protein L51)
- PTRHD1 (peptidyl-tRNA hydrolase domain containing 1)
- SLC25A5 (solute carrier family 25 member 5)
- CIAPIN1 (cytokine induced apoptosis inhibitor 1)
- BOLA2B (bolA family member 2B)
- WDR83OS (WD repeat domain 83 opposite strand)
- H2AZ1 (H2A.Z variant histone 1)
- PSMB7 (proteasome 20S subunit beta 7)
- PARL (presenilin associated rhomboid like)
- LSM7 (LSM7 homolog, U6 small nuclear RNA and mRNA degradation associated)
- PYM1 (PYM1 exon junction complex associated factor)
- CDC26 (cell division cycle 26)
- PSMB6 (proteasome 20S subunit beta 6)
- METTL23 (methyltransferase 23, arginine)
- PSMB4 (proteasome 20S subunit beta 4)
- PFN1 (profilin 1)
- NOP10 (NOP10 ribonucleoprotein)
- MAD2L1BP (MAD2L1 binding protein)
- SNRPB (small nuclear ribonucleoprotein polypeptides B and B1)
- ATRAID (all-trans retinoic acid induced differentiation factor)
- CHCHD1 (coiled-coil-helix-coiled-coil-helix domain containing 1)
- MRPL36 (mitochondrial ribosomal protein L36)
- NXT1 (nuclear transport factor 2 like export factor 1)
- ITPA (inosine triphosphatase)
- C11orf98 (chromosome 11 open reading frame 98)
- SURF2 (surfeit 2)
- ROMO1 (reactive oxygen species modulator 1)
- BACC1 (BPTF associated chromatin complex component 1)
- CDC123 (cell division cycle 123)
- RANGRF (RAN guanine nucleotide release factor)
- PSMB3 (proteasome 20S subunit beta 3)
- SNAPIN (SNAP associated protein)
- GNG5 (G protein subunit gamma 5)
- MAGOH (mago homolog, exon junction complex subunit)
- NEDD8 (NEDD8 ubiquitin like modifier)
- TXNDC12 (thioredoxin domain containing 12)
- PSMG2 (proteasome assembly chaperone 2)
- SF3B5 (splicing factor 3b subunit 5)
- MRPL14 (mitochondrial ribosomal protein L14)
- TRMT112 (tRNA methyltransferase activator subunit 11-2)
- SNU13 (small nuclear ribonucleoprotein 13)
- MED10 (mediator complex subunit 10)
- BRK1 (BRICK1 subunit of SCAR/WAVE actin nucleating complex)
- LSM1 (LSM1 homolog, mRNA degradation associated)
- COX6A1 (cytochrome c oxidase subunit 6A1)
- UXT (ubiquitously expressed prefoldin like chaperone)
- LSM2 (LSM2 homolog, U6 small nuclear RNA and mRNA degradation associated)
- DUSP12 (dual specificity phosphatase 12)
- SF3B6 (splicing factor 3b subunit 6)

Gene set: Mitochondrial DNA depletion syndrome, hepatocerebral form due to DGUOK deficiency ORPHA:279934
